non-canonical inflammasome complex assembly
Xenopus laevis, Gene Ontology annotations

The aggregation, arrangement and bonding together of a set of components to form a non-canonical inflammasome complex.

Identifier: GO:0160075
Parent terms: is a protein-containing complex assembly
Aspect: biological process
Evidence codes: ISS sequence or structural similarity

Genes annotated directly (1):
- nr4a1.L (nuclear receptor subfamily 4 group A member 1 L homeolog): acts upstream of or within, ISS
